# Vascular Malformations

Organism: Mus musculus
Source: Rat Genome Database disease ontology annotations
Evidence codes: IMP mutant phenotype; ISO sequence orthology

A spectrum of congenital, inherited, or acquired abnormalities in BLOOD VESSELS that can adversely affect the normal blood flow in ARTERIES or VEINS. Most are congenital defects such as abnormal communications between blood vessels (fistula), shunting of arterial blood directly into veins bypassing the CAPILLARIES (arteriovenous malformations), formation of large dilated blood blood-filled vessels (cavernous angioma), and swollen capillaries (capillary telangiectases). In rare cases, vascular malformations can result from trauma or diseases.

Genes annotated directly (12):
- Agt (angiotensinogen): ISO PMID:21955427; ISO PMID:24219762
- Idh2 (isocitrate dehydrogenase 2 (NADP+), mitochondrial): ISO from ClinVar
- Notch1 (notch 1): ISO PMID:21955427; ISO PMID:24219762
- Dll4 (delta like canonical Notch ligand 4): ISO PMID:21955427; ISO PMID:24219762
- Pik3r1 (phosphoinositide-3-kinase regulatory subunit 1): ISO from ClinVar PMID:25741868
- Tek (TEK receptor tyrosine kinase): ISO from ClinVar PMID:19079259
- Kras (Kras proto-oncogene, GTPase): ISO from ClinVar PMID:15696205
- Map2k1 (mitogen-activated protein kinase kinase 1): ISO from ClinVar PMID:25741868
- Nras (Nras proto-oncogene, GTPase): ISO from ClinVar PMID:12727991
- Yes1 (YES proto-oncogene 1, Src family tyrosine kinase): ISO from CTD PMID:24478334
- Braf (B-Raf proto-oncogene, serine/threonine kinase): ISO from ClinVar PMID:14681681
- Pik3ca (phosphatidylinositol-4,5-bisphosphate 3-kinase catalytic subunit alpha): IMP PMID:25958091; ISO from ClinVar PMID:15647370

Further genes annotated to more specific terms (131):
Il17rd, Egfr, Cfap53, Mir34a, Ackr1, Pdcd10, Arrb1, Brca1, Ggcx, Mpdz, Map2, Lemd3, Pitpnm3, Ccm2, Chd7, Efemp2, Smad2, Arhgap5, Tpm1, Pon1, Gnaq, Cfap300, Gdf2, Ctbp2, Ptgis,
Lztr1, Col1a1, Nfix, Mmp2, Usp9x, Gata4, Col4a1, Des, Map3k3, Nos3, Ccdc40, Mir486, mt-Nd5, Krit1, Acvrl1, Gart, Il6, Dyrk1a, Ephb4, Tcf20, Ift88, Aloxe3, Crebbp, Ttc7, Dnaaf1,
Cyp2e1, Angpt2, Pdgfra, Cdh2, Map4k4, Pik3c2g, Kcnt1, Nlrp3, Mir193a, Zfyve16, Srcap, Cul9, Psen1, Mus81, Cnot1, Frg1, Gna11, Pabpc1, Flt1, Fgf2, Cacna1h, Notch4, Stambp, Cdc42, Smad4,
Myrf, Kat6a, Kmt2d, Glmn, Wnt4, Sars1, Rasa1, Adgrv1, Ccnh, Arrb2, Celsr1, Nup153, Kat6b, Nodal, Cdc27, Tgfb1, Cnn2, Slc2a10, Timp4, Gli2, Rbp4, Mmp9, Tmem67, Pten, Utp20,
Gja4, Cand2, Notch2, Mir210, Fgb, Odad4, Cbfb, Vegfa, Mir214, Emilin1, Ace, Gna14, Notch3, H2-Eb1, Ankrd1, Ddx3x, Elmo2, Bclaf1, Kdr, Ptpn11, Dnah5, Setd5, Pkd1l1, Ciao3, Tnf,
Bmp2, Mir10a, Prex2, Ahr, Cfap46, Eng

Identifier: DOID:9003191
Synonyms: Vascular Malformation
Parent terms: is a Cardiovascular Abnormalities
Child terms with annotated genes: arterial tortuosity syndrome (5); CLOVES syndrome (3); familial multiple nevi flammei (4); retinal arterial tortuosity (2); arteriovenous malformation (58); hereditary hemorrhagic telangiectasia (9); scimitar syndrome (7); Central Nervous System Vascular Malformations (36); Microcephaly-Capillary Malformation Syndrome (1); Vascular Fistula (15); Pulmonary Atresia (25); Primary Intraosseous Vascular Malformation (1); Single Umbilical Artery (22); Patent Ductus Venosus (2)
